Organism: Drosophila melanogaster
Source: Alliance of Genome Resources disease annotations
Evidence codes: IEA electronic annotation

Associated genes (1):
- caz (cabeza): implicated via orthology, IEA based on FUS (Hsa)

Disease: liposarcoma
A connective tissue cancer that arises in fat cells in deep soft tissue retroperitoneum and the extremities.
Identifier: DOID:3382
Synonyms: lipomatous cancer; liposarcomas; malignant lipomatous tumor; malignant tumor of Adipose tissue
Parent terms: is a sarcoma; is a connective tissue cancer; is a Adipose Tissue Neoplasms
